Cell type: Epithelial cell, Lung
Species: Mus musculus
Database: CellMarker 2.0
Cell Ontology: CL:0000066
Papers: Simian virus 40 large T antigen directed by transcriptional elements of the human surfactant protein C gene produces pulmonary adenocarcinomas in transgenic mice. Cancer research 1992 (PMID 1394139) | The bone morphogenic protein antagonist gremlin regulates proximal-distal patterning of the lung. Developmental dynamics : an official publication of the American Association of 2001 (PMID 11748835) | Runx3 is required for the differentiation of lung epithelial cells and suppression of lung cancer. Oncogene 2010 (PMID 20228843) | Fra-1/AP-1 transcription factor negatively regulates pulmonary fibrosis in vivo. PloS one 2012 (PMID 22911824) | Epithelial to mesenchymal transition in murine tracheal allotransplantation: an immunohistochemical observation. Transplantation proceedings 2013 (PMID 23769046) | Immune Defense Protein Expression in Highly Purified Mouse Lung Epithelial Cells. American journal of respiratory cell and molecular biology 2015 (PMID 26574781) | SINCERA: A Pipeline for Single-Cell RNA-Seq Profiling Analysis. PLoS computational biology 2015 (PMID 26600239) | Isolation of Highly Pure Primary Mouse Alveolar Epithelial Type II Cells by Flow Cytometric Cell Sorting. Bio-protocol 2017 (PMID 28180137)
Tissue: Lung
Condition: normal

Marker genes (363):
- 1810019D21Rik: single-cell sequencing (PMID 26600239)
- 2200002D01Rik: single-cell sequencing (PMID 26600239)
- 2310030G06Rik: single-cell sequencing (PMID 26600239)
- 2510002D24Rik: single-cell sequencing (PMID 26600239)
- 2610528J11Rik: single-cell sequencing (PMID 26600239)
- 4-HNE: experiment (PMID 32991738)
- AA986860: single-cell sequencing (PMID 26600239)
- Aass: single-cell sequencing (PMID 26600239)
- Abca3: single-cell sequencing (PMID 26600239)
- Ace2 (angiotensin converting enzyme 2): experiment (PMID 32991738)
- Acly: single-cell sequencing (PMID 26600239)
- Acsl4: single-cell sequencing (PMID 26600239)
- Actn4: single-cell sequencing (PMID 26600239)
- Adamts18: single-cell sequencing (PMID 26600239)
- Adck2: single-cell sequencing (PMID 26600239)
- Adgrg1: reported as Gpr56; single-cell sequencing (PMID 26600239)
- Ager: single-cell sequencing (PMID 26600239)
- AI467606: single-cell sequencing (PMID 26600239)
- Akap5: single-cell sequencing (PMID 26600239)
- Akr1c19: single-cell sequencing (PMID 26600239)
- Alcam: single-cell sequencing (PMID 26600239)
- Aldh1a7: single-cell sequencing (PMID 26600239)
- Als2: single-cell sequencing (PMID 26600239)
- Ank3: single-cell sequencing (PMID 26600239)
- Ano1: single-cell sequencing (PMID 26600239)
- Anpep: company (PMID )
- Anxa1 (annexin A1): single-cell sequencing (PMID 26600239)
- Ap1m2: single-cell sequencing (PMID 26600239)
- Arhgap44: single-cell sequencing (PMID 26600239)
- Arhgap8: single-cell sequencing (PMID 26600239)
- Arhgef16: single-cell sequencing (PMID 26600239)
- Arrdc1: single-cell sequencing (PMID 26600239)
- Asns: single-cell sequencing (PMID 26600239)
- Ass1: single-cell sequencing (PMID 26600239)
- Atp1b1: single-cell sequencing (PMID 26600239)
- Atp6v1c2: single-cell sequencing (PMID 26600239)
- Atp8a1: single-cell sequencing (PMID 26600239)
- AU021092 (expressed sequence AU021092): single-cell sequencing (PMID 26600239)
- B3gnt9 (UDP-GlcNAc:betaGal beta-1,3-N-acetylglucosaminyltransferase 9): single-cell sequencing (PMID 26600239)
- B4galt3: single-cell sequencing (PMID 26600239)
- Baiap2l1: single-cell sequencing (PMID 26600239)
- Bcam: single-cell sequencing (PMID 26600239)
- Bcl11b: single-cell sequencing (PMID 26600239)
- Bex1: single-cell sequencing (PMID 26600239)
- Bex2: single-cell sequencing (PMID 26600239)
- Bex4: review (PMID 30427276); single-cell sequencing (PMID 26600239)
- Bicd1: single-cell sequencing (PMID 26600239)
- Bltp3b: single-cell sequencing (PMID 26600239)
- Bspry: single-cell sequencing (PMID 26600239)
- Ca8: single-cell sequencing (PMID 26600239)
- Ccdc181: single-cell sequencing (PMID 26600239)
- Ccdc43: single-cell sequencing (PMID 26600239)
- Cckar (cholecystokinin A receptor): single-cell sequencing (PMID 26600239)
- Cd164l2: single-cell sequencing (PMID 26600239)
- Cd1d1: company (PMID )
- Cd24a: single-cell sequencing (PMID 26600239)
- CD282: company (PMID )
- Cd34: experiment (PMID 34028626)
- Cd44: company (PMID )
- Cdh1: experiment (PMID 30604742); single-cell sequencing (PMID 26600239)
- Cdh16: single-cell sequencing (PMID 26600239)
- Cdh5: experiment (PMID 34028626)
- Cdh8: single-cell sequencing (PMID 26600239)
- Cdkn1c (cyclin dependent kinase inhibitor 1C): single-cell sequencing (PMID 26600239)
- Cecr2: single-cell sequencing (PMID 26600239)
- Celsr1: single-cell sequencing (PMID 26600239)
- Cfi: single-cell sequencing (PMID 26600239)
- Cftr: single-cell sequencing (PMID 26600239)
- Cgn: single-cell sequencing (PMID 26600239)
- Chchd10: single-cell sequencing (PMID 26600239)
- Chd1: experiment (PMID 34446466)
- Clcn3 (chloride channel, voltage-sensitive 3): single-cell sequencing (PMID 26600239)
- Cldn10: single-cell sequencing (PMID 26600239)
- Cldn18: single-cell sequencing (PMID 26600239)
- Cldn3: single-cell sequencing (PMID 26600239)
- Cldn4 (claudin 4): single-cell sequencing (PMID 26600239)
- Cldn6: single-cell sequencing (PMID 26600239)
- Cldn7: single-cell sequencing (PMID 26600239)
- Clic3: single-cell sequencing (PMID 26600239)
- Clic6 (chloride intracellular channel 6): single-cell sequencing (PMID 26600239)
- Clmn: single-cell sequencing (PMID 26600239)
- Clu: single-cell sequencing (PMID 26600239)
- Col4a5 (collagen, type IV, alpha 5): single-cell sequencing (PMID 26600239)
- Col4a6: single-cell sequencing (PMID 26600239)
- Cpm: single-cell sequencing (PMID 26600239)
- Crb3: single-cell sequencing (PMID 26600239)
- Crlf1: single-cell sequencing (PMID 26600239)
- Ctnnd2: single-cell sequencing (PMID 26600239)
- Ctsh: single-cell sequencing (PMID 26600239)
- Cxadr (coxsackie virus and adenovirus receptor): single-cell sequencing (PMID 26600239)
- Cxcl15: reported as Il8; single-cell sequencing (PMID 26600239)
- Cym: single-cell sequencing (PMID 26600239)
- Cystm1 (cysteine-rich transmembrane module containing 1): reported as 0610010O12Rik; single-cell sequencing (PMID 26600239)
- Cytl1: single-cell sequencing (PMID 26600239)
- D630045J12Rik: single-cell sequencing (PMID 26600239)
- Dctd: single-cell sequencing (PMID 26600239)
- Dcxr: single-cell sequencing (PMID 26600239)
- Dgkd (diacylglycerol kinase, delta): single-cell sequencing (PMID 26600239)
- Dlgap5: single-cell sequencing (PMID 26600239)
- Dlk1: single-cell sequencing (PMID 26600239)
- Dnal4 (dynein, axonemal, light chain 4): reported as Dnalc4; single-cell sequencing (PMID 26600239)
- Dpp4: single-cell sequencing (PMID 26600239)
- Dram1: single-cell sequencing (PMID 26600239)
- Dsg2: single-cell sequencing (PMID 26600239)
- Dsp: single-cell sequencing (PMID 26600239)
- E-cadherin: experiment (PMID 22911824, 23769046)
- Edn3: single-cell sequencing (PMID 26600239)
- Egfl6: single-cell sequencing (PMID 26600239)
- Elapor1: reported as 5330417C22Rik; single-cell sequencing (PMID 26600239)
- Elf3: single-cell sequencing (PMID 26600239)
- Elf5: single-cell sequencing (PMID 26600239)
- Enpp4 (ectonucleotide pyrophosphatase/phosphodiesterase 4): single-cell sequencing (PMID 26600239)
- Entpd3: single-cell sequencing (PMID 26600239)
- Epb41l1: reported as Epb4.1l1; single-cell sequencing (PMID 26600239)
- Epb41l5: reported as Epb4.1l5; single-cell sequencing (PMID 26600239)
- Epcam: reported as CD326; experiment (PMID 30604742, 31233341, 33692365, 34586063, 35057792); review (PMID 30427276); single-cell sequencing (PMID 26600239)
- Eps8: single-cell sequencing (PMID 26600239)
- Eps8l2: single-cell sequencing (PMID 26600239)
- Erbb3: single-cell sequencing (PMID 26600239)
- Esrp1: single-cell sequencing (PMID 26600239)
- Esrp2: single-cell sequencing (PMID 26600239)
- Etv5: single-cell sequencing (PMID 26600239)
- Ezr: single-cell sequencing (PMID 26600239)
- Fam117a (family with sequence similarity 117, member A): single-cell sequencing (PMID 26600239)
- Fam234b: reported as 8430419L09Rik; single-cell sequencing (PMID 26600239)
- Fermt1: single-cell sequencing (PMID 26600239)
- Fgf1: single-cell sequencing (PMID 26600239)
- Fgfr2: single-cell sequencing (PMID 26600239)
- Fkbp4 (FK506 binding protein 4): single-cell sequencing (PMID 26600239)
- Flrt3: single-cell sequencing (PMID 26600239)
- Fmod: single-cell sequencing (PMID 26600239)
- Foxa1: single-cell sequencing (PMID 26600239)
- Foxa2: single-cell sequencing (PMID 26600239)
- Foxj1: reported as Hfh4; experiment (PMID 11748835)
- Foxp2: single-cell sequencing (PMID 26600239)
- Frem2: single-cell sequencing (PMID 26600239)
- Frk: single-cell sequencing (PMID 26600239)
- Fxyd3: single-cell sequencing (PMID 26600239)
- Gata6 (GATA binding protein 6): single-cell sequencing (PMID 26600239)
- Gca: single-cell sequencing (PMID 26600239)
- Gja1: single-cell sequencing (PMID 26600239)
- Gm16136: single-cell sequencing (PMID 26600239)
- Gm22504: single-cell sequencing (PMID 26600239)
- Gm23455: single-cell sequencing (PMID 26600239)
- Gm5555: single-cell sequencing (PMID 26600239)
- Gne: single-cell sequencing (PMID 26600239)
- Gpr85: single-cell sequencing (PMID 26600239)
- Gprc5a: single-cell sequencing (PMID 26600239)
- Grb7: single-cell sequencing (PMID 26600239)
- Grhl2: single-cell sequencing (PMID 26600239)
- Gsta4: single-cell sequencing (PMID 26600239)
- Habp2: single-cell sequencing (PMID 26600239)
- Hacd3: reported as Ptplad1; single-cell sequencing (PMID 26600239)
- Hdlbp: single-cell sequencing (PMID 26600239)
- Hes1: single-cell sequencing (PMID 26600239)
- Hes6: single-cell sequencing (PMID 26600239)
- Hid1: single-cell sequencing (PMID 26600239)
- HIF1α: experiment (PMID 32991738)
- Hipk2: single-cell sequencing (PMID 26600239)
- Hmga1: single-cell sequencing (PMID 26600239)
- Hmga2: single-cell sequencing (PMID 26600239)
- Hmgn1: single-cell sequencing (PMID 26600239)
- Hmgn3: single-cell sequencing (PMID 26600239)
- Hopx: single-cell sequencing (PMID 26600239)
- Hpn: single-cell sequencing (PMID 26600239)
- Icam1: single-cell sequencing (PMID 26600239)
- Icam2: experiment (PMID 32059772)
- Id2: single-cell sequencing (PMID 26600239)
- Ifngr1: reported as CD119; company (PMID )
- Igfbp2: single-cell sequencing (PMID 26600239)
- Igfbp5: single-cell sequencing (PMID 26600239)
- Igsf5: single-cell sequencing (PMID 26600239)
- Il18r1: single-cell sequencing (PMID 26600239)
- Il33: single-cell sequencing (PMID 26600239)
- Il6: experiment (PMID 34446466)
- Irx1: single-cell sequencing (PMID 26600239)
- Irx2: single-cell sequencing (PMID 26600239)
- Irx3: single-cell sequencing (PMID 26600239)
- Irx3os: reported as D230002A01Rik; single-cell sequencing (PMID 26600239)
- Itga2 (integrin alpha 2): company (PMID )
- Itgb6: single-cell sequencing (PMID 26600239)
- Kcnk1: single-cell sequencing (PMID 26600239)
- Klf5: single-cell sequencing (PMID 26600239)
- Krt18: experiment (PMID 35057792); single-cell sequencing (PMID 26600239)
- Krt19: single-cell sequencing (PMID 26600239)
- Krt23 (keratin 23): single-cell sequencing (PMID 26600239)
- Krt7: single-cell sequencing (PMID 26600239)
- Krt8: review (PMID 30427276); single-cell sequencing (PMID 26600239)
- Krtcap3: single-cell sequencing (PMID 26600239)
- Kyat1: reported as Ccbl1; single-cell sequencing (PMID 26600239)
- Lama3: single-cell sequencing (PMID 26600239)
- Lama5 (laminin, alpha 5): single-cell sequencing (PMID 26600239)
- Lamb3: single-cell sequencing (PMID 26600239)
- Lamc2: single-cell sequencing (PMID 26600239)
- Large2: reported as Gyltl1b; single-cell sequencing (PMID 26600239)
- Ldha: single-cell sequencing (PMID 26600239)
- Ldhb: single-cell sequencing (PMID 26600239)
- Ldhb-ps (lactate dehydrogenase B, pseudogene): reported as Gm5514; single-cell sequencing (PMID 26600239)
- Lgi3 (leucine-rich repeat LGI family, member 3): single-cell sequencing (PMID 26600239)
- Llgl2: single-cell sequencing (PMID 26600239)
- Lmo7: single-cell sequencing (PMID 26600239)
- Lpcat1: single-cell sequencing (PMID 26600239)
- Lypd2: single-cell sequencing (PMID 26600239)
- Mal: single-cell sequencing (PMID 26600239)
- Mal2: single-cell sequencing (PMID 26600239)
- Maob: single-cell sequencing (PMID 26600239)
- Mapk13: single-cell sequencing (PMID 26600239)
- Matn4: single-cell sequencing (PMID 26600239)
- Mbip: single-cell sequencing (PMID 26600239)
- Mecom: single-cell sequencing (PMID 26600239)
- Mettl26: reported as 0610011F06Rik; single-cell sequencing (PMID 26600239)
- Mgst1: single-cell sequencing (PMID 26600239)
- Mia: single-cell sequencing (PMID 26600239)
- Mical2: single-cell sequencing (PMID 26600239)
- Miga1: reported as Fam73a; single-cell sequencing (PMID 26600239)
- MLE12: experiment (PMID 34446466)
- Mpzl2 (myelin protein zero-like 2): single-cell sequencing (PMID 26600239)
- Msh2: single-cell sequencing (PMID 26600239)
- Mt2: single-cell sequencing (PMID 26600239)
- Muc1: review (PMID 30427276); single-cell sequencing (PMID 26600239)
- Myh14: single-cell sequencing (PMID 26600239)
- Myh7: single-cell sequencing (PMID 26600239)
- Myo1e: single-cell sequencing (PMID 26600239)
- Myo5c: single-cell sequencing (PMID 26600239)
- Napsa: single-cell sequencing (PMID 26600239)
- Ncmap: single-cell sequencing (PMID 26600239)
- Nedd4l: single-cell sequencing (PMID 26600239)
- Neurl4: single-cell sequencing (PMID 26600239)
- Nexmif: reported as C77370; single-cell sequencing (PMID 26600239)
- Nfe2l2 (nuclear factor, erythroid derived 2, like 2): single-cell sequencing (PMID 26600239)
- Nipsnap1: single-cell sequencing (PMID 26600239)
- Nkx2-1: experiment (PMID 33705684)
- Nos2: reported as iNOS; experiment (PMID 32991738)
- Npc2: single-cell sequencing (PMID 26600239)
- Nucb2: single-cell sequencing (PMID 26600239)
- Ociad2: single-cell sequencing (PMID 26600239)
- Ocln: single-cell sequencing (PMID 26600239)
- Ormdl2: single-cell sequencing (PMID 26600239)
- P3h2: reported as Leprel1; single-cell sequencing (PMID 26600239)
- Pcbd1 (pterin 4 alpha carbinolamine dehydratase/dimerization cofactor of hepatocyte nuclear factor 1 alpha (TCF1) 1): single-cell sequencing (PMID 26600239)
- Pccb: single-cell sequencing (PMID 26600239)
- Pcsk7: single-cell sequencing (PMID 26600239)
- Pcyox1: single-cell sequencing (PMID 26600239)
- Pdgfa: single-cell sequencing (PMID 26600239)
- Pdpn: review (PMID 30427276); single-cell sequencing (PMID 26600239)
- Pdzk1ip1: single-cell sequencing (PMID 26600239)
- Pecam1: experiment (PMID 34028626)
- Pgap2: single-cell sequencing (PMID 26600239)
- Pgcka1: single-cell sequencing (PMID 26600239)
- Pglyrp1: single-cell sequencing (PMID 26600239)
- Phgdh: single-cell sequencing (PMID 26600239)
- Phykpl: reported as Agxt2l2; single-cell sequencing (PMID 26600239)
- Pla2g1b: single-cell sequencing (PMID 26600239)
- Plaat3: reported as Pla2g16; single-cell sequencing (PMID 26600239)
- Plb1: single-cell sequencing (PMID 26600239)
- Plch1: single-cell sequencing (PMID 26600239)
- Plek2: single-cell sequencing (PMID 26600239)
- Plekhb1 (pleckstrin homology domain containing B1): single-cell sequencing (PMID 26600239)
- Plpp2: reported as Ppap2c; single-cell sequencing (PMID 26600239)
- Pls1: single-cell sequencing (PMID 26600239)
- Plxnb1: single-cell sequencing (PMID 26600239)
- Ppp1r14c (protein phosphatase 1, regulatory inhibitor subunit 14C): single-cell sequencing (PMID 26600239)
- Ppp1r3b (protein phosphatase 1, regulatory subunit 3B): single-cell sequencing (PMID 26600239)
- Prcd: reported as Gm11744; single-cell sequencing (PMID 26600239)
- Prr13: single-cell sequencing (PMID 26600239)
- Prr15l: single-cell sequencing (PMID 26600239)
- Prss8: single-cell sequencing (PMID 26600239)
- Psmg3: single-cell sequencing (PMID 26600239)
- Ptgr1: single-cell sequencing (PMID 26600239)
- Ptpn13: single-cell sequencing (PMID 26600239)
- Ptprf: single-cell sequencing (PMID 26600239)
- Rab11fip1: single-cell sequencing (PMID 26600239)
- Rab15: single-cell sequencing (PMID 26600239)
- Rab20: single-cell sequencing (PMID 26600239)
- Rab25: single-cell sequencing (PMID 26600239)
- Rab27b: single-cell sequencing (PMID 26600239)
- Rab38: single-cell sequencing (PMID 26600239)
- Rab3d: single-cell sequencing (PMID 26600239)
- Rai14: single-cell sequencing (PMID 26600239)
- Rarg: single-cell sequencing (PMID 26600239)
- Rassf7: single-cell sequencing (PMID 26600239)
- Rbpjl: single-cell sequencing (PMID 26600239)
- Reep6: single-cell sequencing (PMID 26600239)
- Ripk4: single-cell sequencing (PMID 26600239)
- Rmdn2: single-cell sequencing (PMID 26600239)
- Rnf114: single-cell sequencing (PMID 26600239)
- Rrp9: single-cell sequencing (PMID 26600239)
- Rtcb: reported as D10Wsu52e; single-cell sequencing (PMID 26600239)
- Rusc1: single-cell sequencing (PMID 26600239)
- Scgb1a1 (secretoglobin, family 1A, member 1): reported as CC10; experiment (PMID 11748835, 1394139)
- Sdc1: single-cell sequencing (PMID 26600239)
- Sdc4: single-cell sequencing (PMID 26600239)
- Sec14l3: single-cell sequencing (PMID 26600239)
- Sec14l4: single-cell sequencing (PMID 26600239)
- Sema3c: single-cell sequencing (PMID 26600239)
- Sema3e (sema domain, immunoglobulin domain (Ig), short basic domain, secreted, (semaphorin) 3E): single-cell sequencing (PMID 26600239)
- Serinc2: single-cell sequencing (PMID 26600239)
- Sfn: single-cell sequencing (PMID 26600239)
- Sftpa1 (surfactant associated protein A1): single-cell sequencing (PMID 26600239)
- Sftpb: reported as SP-B; experiment (PMID 20228843); single-cell sequencing (PMID 26600239)
- Sftpc: experiment (PMID 34446466)
- Sh2d4a: single-cell sequencing (PMID 26600239)
- Sh3bgrl2: single-cell sequencing (PMID 26600239)
- Shh: single-cell sequencing (PMID 26600239)
- Slc15a2: single-cell sequencing (PMID 26600239)
- Slc16a12: single-cell sequencing (PMID 26600239)
- Slc25a37: single-cell sequencing (PMID 26600239)
- Slc26a9: single-cell sequencing (PMID 26600239)
- Slc2a1: single-cell sequencing (PMID 26600239)
- Slc34a2: single-cell sequencing (PMID 26600239)
- Slc39a8: single-cell sequencing (PMID 26600239)
- Slc6a14: single-cell sequencing (PMID 26600239)
- Slco4c1: single-cell sequencing (PMID 26600239)
- Slfn9: single-cell sequencing (PMID 26600239)
- Smoc2: single-cell sequencing (PMID 26600239)
- Snora43: single-cell sequencing (PMID 26600239)
- Snx7: single-cell sequencing (PMID 26600239)
- Sox9: single-cell sequencing (PMID 26600239)
- Spint1: single-cell sequencing (PMID 26600239)
- Spint2: single-cell sequencing (PMID 26600239)
- Srd5a1: single-cell sequencing (PMID 26600239)
- Stk25: single-cell sequencing (PMID 26600239)
- Stk26: reported as 2610018G03Rik; single-cell sequencing (PMID 26600239)
- Strbp: single-cell sequencing (PMID 26600239)
- Stx17 (syntaxin 17): single-cell sequencing (PMID 26600239)
- Stx19: single-cell sequencing (PMID 26600239)
- Syngr1: single-cell sequencing (PMID 26600239)
- Tacstd2: single-cell sequencing (PMID 26600239)
- Tanc2: single-cell sequencing (PMID 26600239)
- Tc2n (tandem C2 domains, nuclear): single-cell sequencing (PMID 26600239)
- Tcea3: single-cell sequencing (PMID 26600239)
- Tcf20: single-cell sequencing (PMID 26600239)
- Tfam: single-cell sequencing (PMID 26600239)
- Thbs3: single-cell sequencing (PMID 26600239)
- Thtpa: single-cell sequencing (PMID 26600239)
- Tinag: single-cell sequencing (PMID 26600239)
- Tmem123: single-cell sequencing (PMID 26600239)
- Tmem171: single-cell sequencing (PMID 26600239)
- Tmem213: single-cell sequencing (PMID 26600239)
- Tmem54: single-cell sequencing (PMID 26600239)
- Tnfsf9: single-cell sequencing (PMID 26600239)
- Tom1l1 (target of myb1-like 1 (chicken)): single-cell sequencing (PMID 26600239)
- Trib3: single-cell sequencing (PMID 26600239)
- Trim2: single-cell sequencing (PMID 26600239)
- Tspan15: single-cell sequencing (PMID 26600239)
- Tspan8: single-cell sequencing (PMID 26600239)
- U1: single-cell sequencing (PMID 26600239)
- Uprt: single-cell sequencing (PMID 26600239)
- Urah: reported as 1190003J15Rik; single-cell sequencing (PMID 26600239)
- Vamp8 (vesicle-associated membrane protein 8): single-cell sequencing (PMID 26600239)
- Vegfr: experiment (PMID 34028626)
- Vsig2: single-cell sequencing (PMID 26600239)
- Vwf: experiment (PMID 34028626)
- Wdr31: single-cell sequencing (PMID 26600239)
- Wdr81: single-cell sequencing (PMID 26600239)
- Wfdc2: single-cell sequencing (PMID 26600239)
- Wwc1: single-cell sequencing (PMID 26600239)
- Zbtb18: single-cell sequencing (PMID 26600239)
- Zbtb24: single-cell sequencing (PMID 26600239)
- Zfand2b: single-cell sequencing (PMID 26600239)
- Zfp385b: single-cell sequencing (PMID 26600239)
- Zfp654: single-cell sequencing (PMID 26600239)
- Zfp7: single-cell sequencing (PMID 26600239)
